Kinase: TNK2 (tyrosine kinase non receptor 2)
Organism: Homo sapiens
Source: KEA3, PTMsigDB library
Content: substrates from PTMsigDB

Substrates (6):
AR H4C1 KDM3A TNK2 WAS WWOX
